Organism: Rattus norvegicus
Source: Gene Ontology annotations
Aspect: biological process
Evidence codes: IBA biological aspect of ancestor; IDA direct assay; IEA electronic annotation; IMP mutant phenotype; ISO sequence orthology; ISS sequence or structural similarity

Genes annotated directly (10):
- Fmr1 (fragile X messenger ribonucleoprotein 1): involved in, IMP PMID:27465362; ISS; ISO
- Trpa1 (transient receptor potential cation channel, subfamily A, member 1): involved in, IMP PMID:20205719
- Unc80 (unc-80 subunit of NALCN channel complex): involved in, IBA; ISO
- Unc79 (unc-79 subunit of NALCN channel complex): involved in, ISO
- Ifng (interferon gamma): involved in, IDA PMID:7715823
- Nalcn (sodium leak channel, non-selective): involved in, ISO
- Fgf12 (fibroblast growth factor 12): involved in, ISS; ISO
- Mtnr1b (melatonin receptor 1B): involved in, IMP PMID:21094224
- Chrna5 (cholinergic receptor nicotinic alpha 5 subunit): involved in, IMP PMID:30293722
- Nalf1 (NALCN channel auxiliary factor 1): involved in, IEA; ISO

Further genes annotated to more specific terms (8):
Cntnap2 Kcnc4 Rapgef4 Pawr Pyy Gba1 Oprk1 Npy2r

GO term: regulation of neuronal action potential
Any process that modulates the frequency, rate or extent of action potential creation, propagation or termination in a neuron. This typically occurs via modulation of the activity or expression of voltage-gated ion channels.
Identifier: GO:0098908
Parent terms: is a regulation of transmission of nerve impulse; is a regulation of action potential
Regulates: regulates neuronal action potential
Child terms with annotated genes: negative regulation of neuronal action potential (4); positive regulation of neuronal action potential (5)
